Compound: Bis-gma
Species: Homo sapiens
Database: DSigDB
Evidence: PubChem bioassay activity

Targets (16):
- KCNK3 (potassium two pore domain channel subfamily K member 3)
- NR3C1 (nuclear receptor subfamily 3 group C member 1): Potency 48.9662 uM
- TDP1 (tyrosyl-DNA phosphodiesterase 1): Potency 16.3601 uM; Potency 20.5962 uM
- ADAM10 (ADAM metallopeptidase domain 10)
- GNA15 (G protein subunit alpha 15)
- ADAM17 (ADAM metallopeptidase domain 17)
- KCNQ1 (potassium voltage-gated channel subfamily Q member 1)
- CYP19A1 (cytochrome P450 family 19 subfamily A member 1): Potency 30.6379 uM
- DRD3 (dopamine receptor D3)
- IL1B (interleukin 1 beta)
- AR (androgen receptor): Potency 13.6854 uM; Potency 19.4938 uM
- TAAR1 (trace amine associated receptor 1)
- CHRM5 (cholinergic receptor muscarinic 5)
- CHRM4 (cholinergic receptor muscarinic 4)
- TSHR (thyroid stimulating hormone receptor): Potency 21.3313 uM
- PPARD (peroxisome proliferator activated receptor delta): Potency 27.5357 uM
